# protein import into peroxisome matrix, docking

Organism: Homo sapiens
Source: Gene Ontology annotations
Aspect: biological process
Evidence codes: IBA biological aspect of ancestor; IDA direct assay; IEA electronic annotation; IMP mutant phenotype; NAS non-traceable author statement; TAS traceable author statement

The process in which a complex formed of a peroxisome targeting sequence (PTS) receptor bound to a PTS-bearing protein docks with translocation machinery in the peroxisomal membrane.

Genes annotated directly (5):
- PEX14 (peroxisomal biogenesis factor 14): involved in, IDA PMID:11438541; IDA PMID:25538232; IDA PMID:28765278; NAS PMID:37165185; 2 more
- PEX5L (peroxisomal biogenesis factor 5 like): involved in, IBA
- PEX5 (peroxisomal biogenesis factor 5): involved in, IDA (has participant CAT) PMID:21976670; IBA
- PEX13 (peroxisomal biogenesis factor 13): involved in, TAS PMID:10704444; IDA PMID:28765278; NAS PMID:37165185; IMP PMID:8858165; 2 more
- PEX39 (peroxisomal biogenesis factor 39): involved in, IMP PMID:40739340

Complexes and other annotated entities (1):
- Peroxisomal PEX13-PEX14 docking complex: involved in, NAS PMID:37165185

Identifier: GO:0016560
Synonyms: peroxisome matrix protein import, docking; protein docking during peroxisome matrix protein import; protein docking during protein import into peroxisome matrix; protein docking during protein transport into peroxisome matrix; protein transport into peroxisome matrix, docking
Parent terms: is a intracellular protein localization; part of protein import into peroxisome matrix
